# decreased circulating interferon-gamma level

Organism: Mus musculus (genes given as human orthologs)
Source: Harmonizome dataset MPO Gene-Phenotype Associations
Set type: phenotype
Association: gene-phenotype associations from phenotyping studies of knockout mice
Measurement: association by various assays depending on phenotype

reduction in the amount in the blood of the major interferon produced by mitogenically or antigenically stimulated lymphocytes that is involved in immunoregulation (Mammalian Phenotype Ontology, MP_0008578)

Genes (26):
LTA, IFNGR1, USP18, IL12B, MAVS, ATF2, MAP3K14, FLT3, IL12A, STAT1, IL18, CD19, CD28, IRAK4, IL27RA, IRF1, TRPM2, IL12RB1, TNF, CXCL16, GIMAP1-GIMAP5, STAT4, CCR1, TICAM1, ICOS,
IL2

Link: http://www.informatics.jax.org/searches/Phat.cgi?id=MP:0008578
